Organism: Mus musculus
Source: MSigDB 2026.2.Mm, GO biological process

Members (1098):
Tbx2, Tnfsf18, Asmt, Med28, Pcid2, Tll2, Pramel16, Mir30c-1, Ahr, Hdac7, Tjp2, Ptn, Itpkb, Tnr, Il17rd, Gli2, Tcf7l2, Nrarp, Lilrb4a, Slit2, Cdkn2b, Lin28a, Luc7l, Trak2, Fat3,
Il17f, Rufy3, Spag9, Kdm4a, Pramel34, Grem1, Grb14, Mib1, Abca5, G6pd2, Tacstd2, S1pr3, Nlgn1, Gdf3, Pramel22, Tspo, Erfe, Rarg, Actr3, Parp1, Cdk6, Adgrb1, Plxna3, Gabpa, Wnt7a,
Pramel47, Sars1, Rbp4, Lrp3, Adamts7, Eaf2, Ostn, Nfatc1, Gpr55, Cpe, Bmpr1a, Tie1, Abhd17a, Igf1, Idua, Hspb1, Trp53inp1, Igfbp5, Rhob, Spred2, Lbh, Ihh, Itgb1, Sap30, Alox5,
Osr1, Eif4enif1, Trim11, Nbr1, Lef1, Syngap1, Zeb1, Ctsk, Hopx, Pramel18, Zfp36, Ucn2, Kcnk2, Pdcd1, Ptpn13, Pilrb1, Epha3, Zfp418, Hnrnpu, Meis2, Ctla4, Adrb1, Il6, Ifng, Stk11,
Srgn, Nfib, Qki, Wnt10b, S100b, Zfp35, Ntm, Fgf10, Ctnnb1, F2, Tnmd, Rtn4, Plpp7, Foxp4, Nras, Glis1, Myocd, Draxin, Gfi1, Nr5a1, Zfpm1, Rhoa, Vegfc, Spinkl, Id2,
Krt15, Cdc73, Gsdma3, Rbbp4, Mir329, Kat5, Pou5f1, Akap1, Clec2g, Ccnk, Arhgap4, Sox2, Parp3, Flcn, Mir217, Lmna, Oog3, Ccnd2, Esrrb, Zfp750, Mir133a-1, Mir23a, Pramel41, Trpv4, Mfn1,
Limd1, Wwc1, Tafa5, Atg16l1, C1ql4, Col5a2, Pi16, Syt4, Pten, Ccr1l1, Dicer1, Olig2, Pramel45, Chrd, Mtfp1, Fasl, Kank1, Fyn, Epha4, Dip2b, Trp73, Pax6, Gata1, Slc7a10, Ube3a,
Slc12a2, Thbs1, Optc, Nkx6-2, Six3, Dlx1, Cdk5rap2, Adamts9, Sema3d, Fbxo7, Sema4a, Ldlr, Pramel11, Jak3, Gsk3b, Amh, Asxl1, Dnm3, Stc2, Men1, Dtx1, Tbx3, Sfmbt1, Sdhaf2, Thbs4,
Ednrb, Apbb1, Ppara, Runx1t1, Ptprz1, Pramel12, Tnpo2, Pramel51, Lbx1, Capn3, Fndc3b, Ski, Nfe2l2, Ptprm, Col5a1, Nkx3-1, Pramel21, Tcf23, Smad7, Hand2, Xylt1, Jdp2, Mag, Trib2, Twist2,
Inpp5d, Zfp36l2, Pramel1, Nphp3, Apcs, Nfatc4, Pramel28, Ahsg, Actl6b, Daxx, Jag1, Ppard, Actb, Sh2b3, Sorl1, Ptbp1, Rara, Ldb1, Areg, Trpm4, Trio, Skic8, Shb, Smarca2, Dcn,
E2f1, Snai2, Cdk12, Dusp10, Ptger3, Runx3, Srsf6, Ulk2, Cx3cr1, Tpt1, Gtf2i, Foxo4, Ezh2, Inpp5f, Cldn18, Tnfaip6, Dab1, Mafb, Mir125a, Bcl2, Ldlrad4, Ccl21b, Smad6, Rarb, Dlx2,
Itgav, Foxj2, Pawr, Dtnbp1, Aspm, Elapor2, Hook3, Sox10, Mir1a-2, Serpine1, Il4, Bcl7a, Dspp, Lrig2, Ifrd1, Laptm5, Ndfip1, Cd44, Frs2, Ptprb, Sall1, Notch1, Cartpt, Ephb1, Fgf9,
Map2, Gas6, Foxc2, Sfrp2, Ogt, Bmp2, Sez6, Pramel14, Neurod2, Sap30l, Nf1, Mmp11, Cdkn2a, Hmga2, Hdac1, Axin2, Hey1, Skil, Mapk11, Bhlhe23, Tnfrsf11b, Zbed6, Ecscr, Ppargc1a, Leo1,
Smarca4, Chad, Itgb3, Mir214, Stab1, Ybx1, Il18, Thbs2, Bcl7b, Tlx2, Pitx3, Fgf3, Gdi1, Hoxa2, Cd74, Mdga1, Rbpj, Msx2, Rgn, Tunar, Hrg, Kras, Irx3, Cited2, Bglap,
Nos3, Clec12a, Nodal, Rps6ka6, Rbm15, Wnt3a, Ncor2, Sap130, Trim46, Tfrc, Wwc2, Il36g, Cul5, Pramel7, Stat3, Nfkbia, Cxcr3, Dsg2, Tgfb2, Nkx6-1, Nme1, Fbxw7, Hdac9, Fstl3, N4bp2l2,
Gata2, Foxp1, Nfe2, Pramel46, Pik3cb, Mt3, Amot, Angpt4, Ltf, Prmt5, Arid4b, Dpf2, Nlgn3, Zfp706, Rgs4, Pramel27, Zfp932, Wnt4, Cited1, Spsb3, Opcml, Ngef, Gpr137, Igdcc4, Ctnnd1,
Klf13, App, Flt1, Foxj1, Gdf15, Crp, Nr5a2, Mir204, Gpr137b, Pramel17, Prdx2, Gata3, Ankrd17, Adamts1, Ankrd2, Pak1, Bicra, Ngfr, Hdac3, Bambi, Ybx3, Arf6, Six4, Psen1, Anxa1,
Brms1, Robo1, Reg3a, Mir30c-2, Pramel23, Cdk5, Tmsb4x, Gpr37l1, Ccn3, Dpysl5, Fmr1, Tsc22d3, Tbx6, Isl1, Tet1, Adrb2, Tbx21, Pramel48, Tbx1, Mad2l2, Plac8, Wnt1, Tsc2, Dkk1, Anp32b,
Cxadr, Frzb, Efna1, Fst, Ipo7, Lgals1, Cfl1, Snai1, Bbs12, Inhba, Hes1, Rnf10, Arhgef15, Zc3h8, Fxn, Yap1, Rc3h1, Lmx1a, Trim72, Six2, Cdkn1a, Cers2, Ryk, Hmg20a, Vax1,
Bmp7, Cntn2, Efemp1, Rest, Phf14, Cdkn1b, Hdac8, Acvrl1, Ptk2b, Trpc5, Sema3e, Plg, Ttpa, Cga, Dnm1l, Kdm1a, Rpl3l, Mir1a-1, D130043K22Rik, Lag3, Spred1, Nepro, Rgs2, Pglyrp1, Ccdc85b,
Adcyap1, Insig1, Cd36, Pramel20, Fzd7, Ecm1, Pramel42, Ush2a, Pou4f2, Sema3g, Stac2, Eid2b, Cldn5, Ptpn6, Gm16367, Drd3, Csf1r, Hdac6, Adck1, Sema4f, Notch4, Rai1, Eif4e, Nfkbid, Hoxa5,
Lif, Wwtr1, Mmp9, Mbp, Zfp296, Adipoq, Huwe1, Adamts12, Rock1, Usp2, Diaph2, Sirt2, Epn1, Carm1, Chadl, Kremen1, Zfp354c, Idh2, Grm5, Pcm1, Crhr2, Ptpn2, Il4ra, Inhbe, Adgrv1,
Ncoa3, Ptpn11, Smurf1, Pramel29, Hoxb8, Cntf, Pin1, Tmem176b, Dmd, Sin3a, Cdk13, Trp53, Abcg1, Rora, Abr, Pdcd4, Mbd1, Lrrc17, Enpp1, Pth, Ctnna1, Cd69, Appbp2, Mecp2, Fgf23,
Tsku, Efna3, Efnb3, Ypel4, Mir669a-3, Pparg, Ccl11, Cbfb, Ism1, Stk3, Axin1, Hhip, Cftr, Gpr171, Sema5a, Dlk1, Bdnf, Il1a, Tnfsf4, Ppp3ca, Hey2, Pik3r1, Sema3b, Trpc6, B2m,
Oog1, Meis1, Ehmt1, Hlx, Prkn, Trim62, Cntfr, Prtg, Msx1, Aspn, Apoe, Noct, Wee2, Dnmt1, Iqcb1, Atp2b4, Mettl14, Fezf2, Trp63, Alpk2, Spdef, Epha2, Loxl2, Tmem98, Ltbp3,
Lrp6, Rnf6, Hhex, Rorb, Hmgb1, Mstn, Rag2, Atf5, Ascl1, Lhx2, Foxa1, Minar1, Abcc8, Bmal1, Tgfbr2, Zfhx3, Usp19, Ccl2, Clec2d, Prl7d1, Gdpd2, Sod2, Clstn3, Arid4a, Sinhcaf,
Cysltr2, Pml, Fermt1, Ccl3, Ntrk3, Lep, Bcl7c, Nrp1, Bcr, Cxcl10, Hbp1, Mir669a-2, Cd160, Pramel44, Vat1, Fuz, Kat8, Pde3b, Hoxa9, Epn2, Runx1, Ago1, Pink1, Reg3g, Dynlt1b,
Sfrp1, Hoxa7, Slc4a2, Ubash3b, Sox8, Pramel32, Pramel35, Rbbp7, Cmtm5, Pthlh, Il2, Cit, Ccr5, Mesp1, Ptk2, Cbln1, Cdon, Adipor1, Rap1gap, Myb, Tmem53, Stk4, Ccl9, Spart, Mepe,
Atoh1, Oma1, Tcta, Foxa2, Gli3, Egfr, Ccn4, Angptl7, Tek, Hgs, Ucma, Yjefn3, Tmem215, Dll1, Sema3f, Igfbp2, Lrp4, Klf2, Gps2, Sav1, Nkx2-1, Spry2, Ovol3, Bcl6, Prickle1,
Cd24a, Sostdc1, Ifnb1, Sirt1, Coro1b, Twsg1, Synj2bp, Irf1, Sema3a, Ctr9, Sulf1, Suz12, Pkp2, Sox11, Pramel26, Suds3, Thoc5, Calca, Ereg, Sema6a, Map4k4, Tmem178, Foxc1, Mir7-1, Pias3,
Daam2, Tmem119, Nkx2-2, Adgrb2, Nucb2, Foxo3, Spi1, Dact3, Tmem182, Pramel19, Gsk3a, Id4, Yy1, Sox9, Gadd45a, St6gal1, Cntn4, Fstl4, Rflnb, Pgk1, Akirin1, Shc1, Col4a2, Dab2ip, Slc6a4,
Tmem64, Vgll4, Isl2, Trpv1, Sema6c, Gdf11, Ctdsp1, Stat5a, Sort1, Rtca, Ddx6, Thy1, Cd59a, Wnt5a, Foxo1, Foxp3, Tmem18, Nr2e1, Ing2, Rb1, Zfp608, Tgfbr3, Tbx5, Asap1, Pbx1,
Mir205, Eif2ak4, Il1b, C1qc, Bhlha15, Pramel43, Spred3, Bmp4, Trib3, Mir137, Disp3, Rtn4rl1, Ulk1, Hpn, Sox15, Loxl3, Bglap2, Cib1, Pglyrp2, Pramel53, Stat1, Dixdc1, Epha7, E130311K13Rik, Rbm10,
Prl2c2, Ovol2, Diaph1, Tcf4, Tomm70a, Zfpm2, Sra1, Fgfr3, Ss18, Ranbp3l, Hif1a, Phox2b, Pramel24, Nog, Dll3, Gpr4, Fbn1, 4930550C14Rik, Nmrk2, Dkk4, Cnmd, Prdm16, Pramel33, Mir154, Notch3,
Cer1, Cul4a, Lingo1, Wnt7b, Rgma, Neo1, Ptch1, Wnt9a, Cav3, Plk2, Fermt2, Nppc, Cxcl14, Shh, Mir133a-2, Pglyrp3, Bex1, Negr1, Tert, Crim1, Elf5, Nkx6-3, Cdkl3, Ccr2, Taok3,
Pramel6, Cyth2, Cdh3, Gnas, E2f2, Irgm1, Riox1, Bbs2, Pramel38, Tcf15, Cdh1, Nkx2-5, Atxn2, Tgfb1i1, Brd9, Dsp, Vhl, Cd86, Emilin1, Zfp36l1, Inpp4b, Rc3h2, Fgfr1, Fuom, Gper1,
Erbb2, Twist1, Tsc22d1, Npr2, Gdf5, Vdr, Mir338, Brinp1, Ptger4, Clec2i, Fgf13, Dnajb11, Trib1, Mixl1, Sox3, Ankrd26, Stat5b, Trem2, Mfn2, Ptgr3, Zbtb46, Vegfa, Cav1, Col4a3, Angpt2,
Cyp27b1, Bhlhe41, Ccr1, Rapgef2, Pglyrp4, Rspo2, Nanog, Pramel40, Foxe3, Krit1, Med1, Prdm6, Casz1, Ccl17, Mapt, Csrp3, Sema6d, Sema4d, Apoh, Stard13, Fignl2, Bcor, Smad4, Ythdf2, Actl6a,
Bnip3, Ccn6, Appl2, Fbln5, Id1, Flt3, Grin3a, Mbnl3, Fgf8, Mir135a-1, Nfatc3, Zfp800, Bcl11a, Gpr68, Zc3h12a, Gja1, Creb3l1, Wdr77, Mgarp, Ctdp1, Naxe, Iapp, Zbtb7b, Socs5, Ptprs,
Myoz1, Rcan1, Klf4, Smad3, Sparc, Wt1, Hyal3, Bicral, Zhx2, Hdac5, Lsm1, Adgrb3, Ppp2ca, Smo, Fas, Smarcc1, Cst3, Nelfb, Pramel5, Pdgfb, Pf4, Pramel13, Calr, Extl3, Mkx,
Mapk1, Spry1, Nbn, Mdk, Hnf1b, Ascl2, Klf7, Brms1l, Nfatc2, Rbpms2, P2ry12, Agt, Shoc2, Pax4, Hdac4, Pramel15, Gorasp1, Prmt1, Hmgb3, Rgcc, Mycn, Paf1, Lyn, Apc, Jarid2,
Rtn4r, Lrp5, Mark1, Vasn, Id3, Atf2, Hdac2, Rab44, Vash1, Rela, Ceacam1, Mul1, Tmem131l, Tlcd3b, Rock2, Tlx3, Tgfb1, Oog2, Foxg1, Tlr2, Kctd11, Ing1, Tent5c, Sox6, Nox1,
Ngp, Tmem176a, Lmo2, Tnf, Alms1, Fbxo11, Pramel30, Wnt9b, Wnt3, Zfp536, Il17d, Tob1, Ntn1, Trim6, Prpf19, Slit1, Igf2, Ggcx, Hes5, Serpinf1, Smarcd1, Mir448, Pramel31, Tob2, Atg7,
Sox4, Nkx3-2, Fgl2, Hspa9, Ddit3, Myc, Ephb2, Ywhah, Socs2, Usf3, Arhgef2, Socs1, G6pdx, Tgfbr1, Oog4, Xbp1, Rflna, Pramel25, Lgmn, Arpin, Mir133b, Nr1d1, Adrb3

Gene set: GOBP_NEGATIVE_REGULATION_OF_DEVELOPMENTAL_PROCESS
negative regulation of developmental process
Exact source: GO:0051093
